# TG(14:1(9Z)/22:6(4Z,7Z,10Z,13Z,16Z,19Z)/22:5(7Z,10Z,13Z,16Z,19Z))

Organism: Homo sapiens
Source: Harmonizome dataset HMDB Metabolites of Enzymes
Set type: metabolite
Association: protein-metabolite associations by manual literature curation
Measurement: association by literature curation

Genes (34):
LPL, MTTP, DGAT2, CEL, MOGAT3, LIPA, MOGAT2, CETP, CES1, APOB, PNLIPRP1, CPT2, LIPC, LIPG, DGAT1, APOA4, MGLL, PNPLA4, CPT1A, APOA5, P4HB, CD36, APOE, LIPF, SLC27A1,
PNPLA3, CPT1B, APOC3, APOA1, PNLIPRP2, PNLIP, LIPE, MOGAT1, PLB1

Link: http://www.hmdb.ca/metabolites/HMDB48388
